superoxide-generating NAD(P)H oxidase activity
Saccharomyces cerevisiae S288C, Gene Ontology annotations

Catalysis of the reaction: NAD(P)H + O2 = NAD(P)H + O2-.

Identifier: GO:0016175
Parent terms: is a oxidoreductase activity, acting on NAD(P)H, oxygen as acceptor
Aspect: molecular function
Evidence codes: IBA biological aspect of ancestor; IMP mutant phenotype

Genes annotated directly (2):
- FRE7 (putative ferric-chelate reductase): enables, IBA
- AIM14 (putative metalloreductase): enables, IMP PMID:22586098
